Organism: Homo sapiens
Source: Harmonizome dataset Phosphosite Textmining Biological Term Annotations
Set type: biological term
Association: protein-biological term associations by occurrence of biological term in abstracts of publications describing phosphosite on protein
Measurement: association by text-mining

Genes (160):
AKT1, ALOX5, AQP5, ATM, ATP12A, AURKA, BAD, BAX, BCAR1, BCL10, BCL2, BCL2L1, BIK, CACNA1C, CALD1, CASP8, CAV1, CCND1, CDC25C, CDCP1, CDK1, CDK2, CDKN1B, CDX2, CEACAM1,
CEBPA, CHEK1, CHEK2, CHUK, CREB1, CSF1R, CSF2RB, CSF3R, CTNNB1, DACT1, DDX5, DOK2, EGFR, EIF2S1, EIF4E, EIF4EBP1, ELAVL1, ELK1, ENOSF1, ERBB2, ETS2, FES, FLNA, FOXO1, FOXO3,
FOXO4, FUS, GAB2, GATA6, GRIN2B, GSK3A, GSK3B, H2AX, HCRTR1, HMGB1, HNF1A, HNF4A, HRAS, HSPB1, IKBKB, IL22RA1, IL6ST, IRS1, JAK2, JUN, KCNE3, KCNK2, KRT8, LCK, LGALS3,
LRATD1, LYN, MAP2K1, MAP3K14, MAP3K5, MAP3K7, MAPK1, MAPK14, MAPK3, MAPK7, MAPK8, MAPK9, MCC, MCL1, MCM2, MDM2, MET, MMP14, MRTFA, MTOR, NBN, NCOR1, NFKBIA, NOTCH2, NOXA1,
NPM1, PAK1, PAK4, PDPK1, PFKFB3, PHF20, PHGDH, PHLPP1, POLR2A, PPP1R14D, PPP1R1C, PPP2CA, PRKAA1, PRKCA, PRKCD, PRKCZ, PRL, PTK2, PTK2B, PTPN1, PTPN11, PXN, RACK1, RAF1, RB1,
RELA, RET, REV3L, RGS19, RORA, RPA2, RPS6, RPS6KA1, RPS6KB1, RPS6KB2, RUNX1, SCNN1B, SCNN1G, SH3PXD2B, SLC12A2, SLC9A3, SMAD2, SMAD3, SMC1A, SRC, STAT1, STAT3, STAT5A, TACC3, THOC5,
TP53, TPM1, TSC2, UBE2I, WAS, WNK1, WNK4, YES1, YWHAZ, ZNF148

Set: colon
The part of the large intestine that extends from the cecum to the rectum. (BRENDA Tissue and Enzyme Source Ontology, BTO_0000269)
